Organism: Caenorhabditis elegans
Source: WormEnrichr library GO Biological Process 2018
Set type: genes annotated to a Gene Ontology biological process

Genes (14):
sir-2.1 ced-13 ced-9 mrt-2 tank-1 gen-1 hus-1 uri-1 cep-1 prmt-5 rad-51 akt-1 msh-6 msh-2

Gene set: intrinsic apoptotic signaling pathway in response to DNA damage (GO:0008630)
